Gene set: tbl1xr1b
Species: Danio rerio
Database: FishEnrichr library GO Biological Process 2018
Set type: genes annotated to a Gene Ontology biological process

Genes (53):
ahrra, ahrrb, atf4a, atf4b, atf5a, atf5b, barhl1a, barhl1b, brwd1, carm1l, cdx1b, clocka, cry3a, cry3b, deaf1, dnajc2, foxd7, gfi1ab, ifih1, ilf2, LOC101885450, maff, mafk, men1, mkxa,
nab2, npas4b, npas4l, nr3c1, pfdn5, phip, prkcbb, rigi, rsf1a, rsf1b, si:ch211-203b8, si:ch73-144d13, si:ch73-60h1, si:dkey-106g10, smad3a, taf13, tbl1xr1a, tbx20, tomm20a, trpv6, ubp1, usp3, usp36, usp42, vdra,
zgc:152938, zmym2, zmym4.1
